# X chromosome

Organism: Drosophila melanogaster
Source: FlyBase phenotype annotations (phenotypic class, or the anatomical structure affected)

Genes whose perturbation gives this phenotype (6):
- Orc4 (Origin recognition complex subunit 4): Orc4<Y162C> (oogenesis stage S10B) PMID:31818869
- Unr (Upstream of N-ras): Unr<c01923> (male limited) PMID:19168682
- Xrcc2 (X-ray repair cross complementing 2): Xrcc2<CC> (adult stage) PMID:32006716
- Mcm6 (Minichromosome maintenance 6): Mcm6<K1214> (oogenesis stage S10B) PMID:31818869
- Iswi (Imitation SWI): Iswi<2> (male) PMID:11882543
- BEAF-32 (Boundary element-associated factor of 32kD): BEAF-32<A-KO> (male) PMID:17435231; BEAF-32<AB-KO> (male) PMID:17435231
